# mitochondrial encephalomyopathy

Organism: Xenopus laevis
Source: Alliance of Genome Resources disease annotations
Evidence codes: IEA electronic annotation

A heterogenous group of disorders characterized by alterations of mitochondrial metabolism that result in muscle and nervous system dysfunction. These are often multisystemic and vary considerably in age at onset (usually in the first or second decade of life), distribution of affected muscles, severity, and course. (From Adams et al., Principles of Neurology, 6th ed, pp984-5)

Associated genes (2):
- polg.L (polymerase (DNA) gamma, catalytic subunit L homeolog): implicated via orthology, IEA based on POLG (Hsa)
- tymp.L (thymidine phosphorylase L homeolog): implicated via orthology, IEA based on TYMP (Hsa)

Further genes annotated to more specific terms (17):
cox15.L, aifm1.L, sucla2.L, rrm2b.S, coa5.S, sucla2.S, cox15.S, aqp4.S, fbxl4.S, tmem70.S, aqp4.L, coa6.L, sco2.S, opa1.S, opa1.L, coa5.L, fbxl4.L

Identifier: DOID:890
Synonyms: mitochondrial encephalomyopathies
Parent terms: is a mitochondrial myopathy; is a Metabolic Brain Diseases
Child terms with annotated genes: COX deficiency, infantile mitochondrial myopathy (6); mitochondrial complex V (ATP synthase) deficiency nuclear type 2 (1); Alpers-Huttenlocher syndrome (3); mitochondrial DNA depletion syndrome 5 (2); mitochondrial DNA depletion syndrome 8A (1); mitochondrial DNA depletion syndrome 13 (2); mitochondrial DNA depletion syndrome 14 (2); combined oxidative phosphorylation deficiency 6 (1)
